Gene set: regulation of potassium ion transport (GO:0043266)
Species: Caenorhabditis elegans
Database: WormEnrichr library Coexpression Predicted GO Biological Process 2018
Set type: genes predicted for the term from their co-expression with genes already linked to it

Genes (200):
npr-18, eat-16, rgs-1, fos-1, atf-4, srh-154, dhhc-11, sem-4, srh-130, cmk-1, twk-47, unc-3, lgc-25, twk-43, cal-5, C56G2.4, dat-1, dop-3, F49E12.12, abts-3, unc-30, galt-1, bbs-1, srh-69, ser-2,
ptb-1, nhr-153, ceh-31, ccch-1, snt-4, clhm-1, calf-1, crn-7, lgc-28, rga-6, cpna-5, ras-1, sup-9, flp-9, npr-3, F09G8.5, mec-18, nhr-258, twk-48, dbl-1, unc-58, cka-2, jkk-1, bbs-2, acr-7,
inx-19, ipp-5, twk-9, aqp-4, twk-46, hlh-34, gsa-1, vps-25, ser-7, unc-115, tmem-218, unc-122, che-12, ets-5, twk-3, mec-9, eat-2, cex-1, Y18H1A.9, rfip-1, Y53G8B.1, ceh-6, sgn-1, lgc-43, dyf-1,
tag-180, flp-16, dct-14, lite-1, tni-1, lgc-46, cav-2, F10E7.9, srb-19, lim-4, lgc-20, snf-11, osm-12, snt-1, glr-5, tyra-2, che-13, tnc-2, C01C4.3, Y42A5A.1, unc-43, daf-10, sra-7, bbs-8, cal-4,
feh-1, odr-2, lgc-4, Y65B4A.2, mec-17, acr-11, sol-1, sqst-2, slc-25A29, stg-1, ast-1, pde-4, lgc-55, lgc-11, glc-4, twk-18, rgs-3, gpa-17, lin-11, ins-18, ccb-1, cup-4, npr-23, osm-5, unc-4,
inpp-1, glr-1, acr-2, col-115, unc-17, sfrp-1, unc-98, lagr-1, unc-36, madd-4, dyf-6, unc-86, kvs-1, unc-8, W01A8.6, mec-2, unc-41, C04F12.8, tig-2, unc-47, twk-17, twk-13, mcp-1, ift-20, ceh-33,
lgc-34, gpa-2, dyf-18, ift-74, his-41, tba-6, F43C9.2, ins-1, lgc-12, srh-279, ric-19, acr-12, sulp-1, gfrp-1, mec-7, mec-3, flp-11, lgc-23, lgc-38, sup-18, ctsa-3.2, gar-2, F26E4.3, flp-8, kin-29,
mab-9, snn-1, cdkl-1, B0310.1, rab-37, nhr-31, avr-14, gar-3, mdl-1, sad-1, acy-1, E02A10.3, unc-38, pde-1, gcy-8, unc-14, mctp-1, lev-1, twf-2, twk-28, unc-96, tsp-15, che-2, arl-3, tbc-16
